Organism: Candida albicans SC5314
Source: Candida Genome Database phenotype annotations

Genes whose perturbation gives this phenotype (1):
- NCS2 (Ncs2p): null, homozygous diploid, classical genetics, shows sensitivity to rapamycin at temperatures below 37 deg but resembles wt at higher temps PMID:37462076

Phenotype: resistance to chemicals: decreased (Rapamycin)
Parent terms: is a resistance to chemicals: decreased
